# Mel, Pituitary

Organism: Mus musculus
Source: singleCellBase
Tissue: Pituitary

Markers, PMID 32193873 (3):
- Pax7 (paired box 7)
- Pomc (pro-opiomelanocortin-alpha)
- Tbx19 (T-box 19)

Papers: Single-cell transcriptomic analysis of adult mouse pituitary reveals sexual dimorphism and physiologic demand-induced cellular plasticity
